Organism: Homo sapiens
Source: Enrichr library ARCHS4 TFs Coexp
Set type: genes whose expression correlates most with the named gene across public RNA-seq samples
Resource: http://amp.pharm.mssm.edu/archs4

Genes (299):
A1BG, A1CF, A2M, AADAC, ABCB4, ABCC2, ABCC6, ABCC6P1, ABCG5, ABCG8, ACAA1, ACOT12, ACOX2, ACSM2A, ACSM2B, ACSM5, ADH1A, ADH1B, ADH1C, ADH4, ADH6, AFM, AGMAT, AGT, AGXT,
AGXT2, AHSG, AKR1C4, AKR7A3, ALB, ALDH1L1, ALDH2, ALDH4A1, ALDH8A1, AMBP, ANG, ANGPTL3, ANGPTL8, AOX1, APCS, APOA5, APOB, APOC1, APOC2, APOC4, APOC4-APOC2, APOE, APOF, APOH, APOM,
ARG1, ARHGEF10L, ASGR1, ASGR2, ASL, ASPDH, ASPG, AZGP1P1, BAAT, BHMT, BHMT2, BPIFB2, C1orf115, C1RL, C1S, C2, C2orf72, C3, C3P1, C4A, C4B, C4BPA, C4BPB, C4B_2, C5,
C6, C8A, C8B, C8G, C9, CCL15-CCL14, CES1, CFB, CFH, CFHR1, CFHR2, CFHR3, CFHR4, CFHR5, CFI, CHDH, CHRD, COL27A1, CP, CPB2, CPN1, CPN2, CREB3L3, CRP, CYB5A,
CYP2A6, CYP2B6, CYP2C18, CYP2C8, CYP2C9, CYP2D6, CYP2E1, CYP3A5, CYP4A11, CYP4A22, CYP4F12, CYP4F2, CYP4F3, CYP8B1, DAO, DCXR, DHRS2, DMGDH, DPYS, ECHDC2, EHHADH, EPHX1, EPHX2, EPS8L2, EXOC3L4,
F10, F11, F12, F13B, F2, F5, F7, F9, FABP1, FCN2, FETUB, FGA, FGB, FGFR4, FGG, FGL1, FMO3, FMO5, FTCD, G6PC1, GBP7, GC, GCGR, GCKR, GJB1,
GLTPD2, GLYAT, GLYATL1, GLYCTK, GNMT, GOLT1A, GPT, GPT2, GYS2, HAAO, HABP2, HAMP, HAO1, HAO2, HGD, HGFAC, HNF4A, HP, HPD, HPN, HPR, HPX, HRG, HSD11B1, HSD17B13,
HSD17B6, HYAL1, IGFALS, IGFBP1, INHBC, INS-IGF2, ITIH1, ITIH2, ITIH3, ITIH4, KHK, KLB, KLF15, KLKB1, KNG1, LBP, LCAT, LDHD, LRG1, MAOB, MASP2, MAT1A, MBL2, MST1L, MST1P2,
MTARC2, MTND4P20, NOTUM, NPC1L1, NR0B2, NR1H4, NR1I2, OGDHL, OPLAH, OR2I1, ORM1, ORM2, OTC, PAH, PC, PCK1, PCK2, PCSK6, PCYT2, PGLYRP2, PIPOX, PKLR, PLG, PLGLB2, PLIN5,
PON1, PON3, POR, PROC, PRODH2, PROZ, RAB17, RARRES2, RBP4, RBP5, RETSAT, RGN, RORC, RP4-608O15.3, RP5-966M1.6, SAA4, SARDH, SDS, SEMA4G, SERPINA1, SERPINA10, SERPINA11, SERPINA4, SERPINA5, SERPINA6,
SERPINA7, SERPINC1, SERPIND1, SERPINF1, SERPINF2, SERPING1, SHMT1, SLC13A5, SLC17A1, SLC17A2, SLC17A4, SLC17A9, SLC22A1, SLC22A10, SLC22A7, SLC25A47, SLC27A5, SLC28A1, SLC2A2, SLC38A3, SLC38A4, SLC39A14, SLC39A5, SLC5A9, SLC67A1,
SLCO1B1, SMLR1, SULT2A1, TAT, TDO2, TF, TFR2, TM4SF5, TMEM176A, TMEM176B, TMPRSS6, TMT1A, TST, UGT1A1, UGT1A3, UGT1A4, UGT1A9, UGT2B10, UGT2B15, UGT2B4, UGT2B7, UPB1, UROC1, VTN

Gene set: MLXIPL human tf ARCHS4 coexpression
